microRNA set: natural killer cell activation
Species: Mus musculus
Database: miEAA, miRPathDB GO Biological process mature

microRNAs (7):
mmu-miR-148a-3p, mmu-miR-148b-3p, mmu-miR-152-3p, mmu-miR-1960, mmu-miR-3078-5p, mmu-miR-378a-3p, mmu-miR-509-5p
